Organism: Homo sapiens
Source: DisGeNET, curated associations
Class: Disease or Syndrome

Associated genes (4):
- TSHR (thyroid stimulating hormone receptor): score 0.51; CTD; 1 papers
- TPO (thyroid peroxidase): score 0.50; CTD; 4 papers
- DUOX2 (dual oxidase 2): score 0.50; CTD; 2 papers
- IGSF1 (immunoglobulin superfamily member 1): score 0.30; CTD; 1 papers

Disease: Endemic Cretinism
UMLS: C0342200
